Organism: Caenorhabditis elegans
Source: Alliance of Genome Resources curated wild-type expression

Genes expressed here (9):
- aha-1 (Aryl hydrocarbon receptor nuclear translocator homolog): (L4 larva Ce, in situ reporter) PMID:22901814
- aly-2 (Chromatin target of PRMT1 protein C-terminal domain-containing protein): (L3 larva Ce, in situ reporter) PMID:22901814
- C34F6.9 (USP domain-containing protein): (L2 larva Ce, in situ reporter) PMID:22901814
- dgn-1 (Dystroglycan 1): (Nematoda Life Stage, in situ reporter) PMID:16611689
- egl-27 (Egg-laying defective protein 27;GATA-type domain-containing protein): (L3 larva Ce, in situ reporter) PMID:22901814
- emb-9 (Collagen alpha-1(IV) chain): (Nematoda Life Stage, immunohistochemistry) PMID:9166416
- hrpc-1 (RRM domain-containing protein): (L3 larva Ce, in situ reporter) PMID:22901814
- trd-1 (Tetratricopeptide repeat-containing protein trd-1): (Nematoda Life Stage, in situ reporter) PMID:25493563
- wrm-1 (Armadillo repeat-containing protein wrm-1): (Nematoda Life Stage, in situ reporter) PMID:25569233

Further genes annotated to more specific terms (67):
mcm-4, lag-1, gem-1, fos-1, tag-77, tra-1, mig-6, mdl-1, mom-2, swt-3, madd-2, mdf-1, gon-14, inx-21, nhr-111, sex-1, prps-1, unc-39, pes-1, pix-1, F52D2.7, hlh-2, inx-9, lnkn-1, gem-4,
sdz-12, inx-14, lin-26, lin-3, lin-10, cki-1, ckb-3, lag-2, inx-22, nhr-25, ceh-8, mig-5, hnd-1, mir-84, egl-43, dsh-2, lin-7, fkh-6, ect-2, mig-2, vab-23, wdr-5.1, mig-38, gvd-1, lin-28,
catp-6, sdz-1, lin-12, ehn-3, arg-1, inx-8, nhr-67, R11A5.3, K03B8.8, cgef-1, unc-62, mnp-1, daf-12, cdc-42, rnr-1, mir-237, ife-4

Structure: gonadal primordium
a region around premature germline, consists of cells of pedigree Z1 and Z4, which develops to become the somatic gonad.
Identifier: WBbt:0008366
Parent terms: is a body region
Child terms with annotated genes: somatic gonad precursor (56); gonadal primordium male (1); gonadal primordium hermaphrodite (15)
